# retina development in camera-type eye

Organism: Gallus gallus
Source: Gene Ontology annotations
Aspect: biological process
Evidence codes: IBA biological aspect of ancestor; IEA electronic annotation; ISS sequence or structural similarity

The process whose specific outcome is the progression of the retina over time, from its formation to the mature structure. The retina is the innermost layer or coating at the back of the eyeball, which is sensitive to light and in which the optic nerve terminates.

Genes annotated directly (1):
- PRPH2 (peripherin 2): involved in, ISS

Genes annotated directly: involved in, IEA (6):
SLC1A1, LHX1, A0A8V0XVE9, DLL1, CHD7, DCX

Genes annotated directly: involved in, IBA (5):
SAXO6, PAX6, CNGA3, A0A8V0XXN4, A0A8V0YC42

Further genes annotated to more specific terms (40):
ACHE ACTL6A ATOH7 BMPR2 BSG CLDN19 COL4A1 CRB1 CRB2 CYP1B1 DSCAM DSCAML1 FABP7 FGF2 FOXN4 FZD4 GPM6A HIPK2 INS LRP5 MED1 MEGF11 NEUROD1 NEUROD4 PDGFRB
PROM1 PROX1 PTF1A RORB SAMD7 SDK1 SDK2 SHH SMARCA4 TBC1D32 TGFB2 THY1 TSPAN12 WNT2B ZHX2

Identifier: GO:0060041
Synonyms: retina development in camera-style eye
Parent terms: is a animal gross anatomical part developmental process; part of camera-type eye development
Child terms with annotated genes: retinal pigment epithelium development (4); neural retina development (29); retina morphogenesis in camera-type eye (23); retina vasculature development in camera-type eye (6)
